# CORL105 LUNG

Organism: Homo sapiens
Source: Enrichr library Cancer Cell Line Encyclopedia
Set type: genes highly expressed in a cancer cell line relative to other lines
Resource: https://portals.broadinstitute.org/ccle/home

Genes (62):
PPP4R3C, HLF, OR51B4, PCDHA6, CHST4, HLA-DOA, NUDT6, ZNF846, LOC100505562, HYAL1, OR51B2, FLG, HLA-DPB1, SLC6A14, DMBT1, KCNB1, FSTL5, ZIM2, LOC441601, LOC100131691, RYR2, CD74, PAGE1, LOC283403, BTC,
TMEM151A, PADI2, TCN1, SLITRK1, C5orf58, HLA-DRB6, GRIK2, PPBP, ZNF385D, PDE6G, ACADL, NPY4R, SMOX, SMAD2, HBE1, MMP24, CLCF1, ZNF132, KLK11, PTP4A1, SHISA9, LOC100302650, ERLN, LOC100652856, ANO2,
OR51B5, HLA-DMB, SERPINB9P1, LINC00313, MAGEB6, ADAMTS9-AS1, TM4SF4, HLA-DQB2, RBMY2FP, OR51I1, TDRG1, RHOV
